Organism: Homo sapiens
Source: Enrichr library Rummagene signatures
Set type: gene sets mined from supplementary tables of open-access papers
Resource: https://rummagene.com/

Labelled up (31):
ITGA4, RAC2, ITGA8, ITGB6, EGF, VAV3, COL4A6, COL6A3, PAK3, PARVG, ITGA1, PARVB, LAMA3, CAV1, SHC4, CCND1, PRKCB, RELN, MAPK10, LAMA4, VWF, SHC2, KDR, SPP1, LAMA2,
COL4A2, COL1A1, MYLK, COL4A1, SHC3, ITGA7

Gene list: PMC7772531-mmc1.xlsx-DOWN LGG - UP ACBRI371-Focal Adhesion
Study: PMC7772531
